# klatskin's tumor

Organism: Homo sapiens
Source: Harmonizome dataset DISEASES Text-mining Gene-Disease Association Evidence Scores
Set type: disease
Association: gene-disease associations from automated text-mining of biomedical literature
Measurement: association by text-mining

Genes (62):
MBD2, PTPRE, TMEM11, CXXC1, PER1, PGRMC1, SLC38A1, PER2, S100P, ELOB, SMYD3, CLEC3A, CLEC2B, CLEC10A, GPR17, PER3, WNT3, HDGF, LYVE1, MTSS1, FHL1, LHB, RNGTT, ZNF135, SMUG1,
ALB, WNT2, RECK, ALPG, ALPP, ALPL, RASSF1, CHRM3, TCF4, RCC1, MARS1, VEGFC, GOT1, NCOA1, F2, FBN2, GOT2, TFF1, CCND1, TP53, ANXA1, DCT, CDH1, COX5A, TPH1,
CDKN2B, FASLG, MMP9, TYRO3, EIF4EBP1, SDHB, NGF, GGT1, IVL, MIB1, DNMT1, CXCR4
